Organism: Mus musculus
Source: MSigDB 2026.2.Mm, BioCarta pathways

Members (10):
- Adcy1 (adenylate cyclase 1)
- Adrb2 (adrenergic receptor, beta 2)
- Cftr (CF transmembrane conductance regulator)
- Ezr (ezrin)
- Nherf1 (NHERF family PDZ scaffold protein 1)
- Prkacb (protein kinase, cAMP dependent, catalytic, beta)
- Prkar1a (protein kinase, cAMP dependent regulatory, type I, alpha)
- Prkar1b (protein kinase, cAMP dependent regulatory, type I beta)
- Prkar2a (protein kinase, cAMP dependent regulatory, type II alpha)
- Prkar2b (protein kinase, cAMP dependent regulatory, type II beta)

Set: BIOCARTA_CFTR_PATHWAY
Cystic fibrosis transmembrane conductance regulator (CFTR) and beta 2 adrenergic receptor (b2AR) pathway. The defects in cAMP-regulated chloride channel CTFR are believed to be the major cause for cystic fibrosis. Regulation of CFTR protein by the surface receptor beta adrenergic receptor is mediated through the ezrin/radixin/moesin binding phosphoprotein 50 (EBP50), which binds both the C-termini CFTR and b2AR through their PDZ binding motifs. In the resting state, CFTR, b2AR, and EBP50 exist as a macromolecular complex on the apical surface of epithelial cells. Upon agonist activation of the b2AR, the adenulate cyclase is stimulated through the G protein pathway, leading to an increase in cAMP. The elevated concentration of cAMP activates PKA, which is anchored near CFTR via interaction with Ezrin. The phosphorylation of CFTR by PKA disrupts the complex and leads to compartmentalized and specific signaling of the channel.
